Pathway: NOTCH-Core
Species: Homo sapiens
Database: Signalink, ConsensusPathDB

Genes (11):
DLL1, JAG2, MDK, NCSTN, NOTCH1, NOTCH2, NOTCH3, PSEN1, PSEN2, PSENEN, RBPJ
